Organism: Candida parapsilosis CDC317
Source: Gene Ontology annotations
Aspect: cellular component
Evidence codes: IEA electronic annotation

Genes annotated directly: located in, IEA (26):
- BOI2 (Boi2p)
- BUD6 (Bud6p)
- CDC24 (Rho family guanine nucleotide exchange factor)
- CDC42 (Rho family GTPase)
- CKA1 (casein kinase 2 catalytic subunit)
- CPAR2_107960 (amino acid transporter)
- CPAR2_201560 (SNAP receptor)
- CRN1 (Crn1p)
- CST20 (mitogen-activated protein kinase kinase kinase kinase)
- FKS1
- GIM5 (Gim5p)
- GLC7 (type 1 serine/threonine-protein phosphatase catalytic subunit)
- KIP2 (Kip2p)
- MYO2 (myosin 2)
- MYO5 (myosin 5)
- RCY1 (Rcy1p)
- RGD1 (Rgd1p)
- ROM2 (Rho family guanine nucleotide exchange factor)
- RTS1 (protein phosphatase 2A regulatory subunit)
- SAC7 (Sac7p)
- SEC10 (exocyst subunit)
- SEC14 (phosphatidylinositol/phosphatidylcholine transfer protein)
- SEC6 (SNARE-binding exocyst subunit)
- SEC8 (exocyst subunit)
- SSO2 (syntaxin)
- STE11 (mitogen-activated protein kinase kinase kinase)

Further genes annotated to more specific terms (37):
- CSC25 (Ras family guanine nucleotide exchange factor)
- RHO2 (Rho family GTPase)
- FLC2 (flavin adenine dinucleotide transporter)
- CPAR2_104330 (uncharacterized protein)
- CPAR2_704020 (Arf family guanine nucleotide exchange factor)
- CBK1 (serine/threonine protein kinase)
- NCE102 (Nce102p)
- APM4 (Apm4p)
- ACT1 (actin)
- TPM2 (tropomyosin)
- ACF2 (Acf2p)
- RHO1 (Rho family GTPase)
- ENG1 (endo-1,3(4)-beta-glucanase)
- CPAR2_700340 (17-beta-hydroxysteroid dehydrogenase-like protein)
- PTR2 (Ptr2p)
- CAS4 (Cas4p)
- CMD1 (calmodulin)
- CPAR2_205920 (uncharacterized protein)
- PHR2 (1,3-beta-glucanosyltransferase)
- PFY1 (profilin)
- TUB4 (gamma-tubulin)
- CPAR2_400520 (F-actin-capping protein subunit beta)
- ARP3 (actin-related protein 3)
- SRV2 (adenylate cyclase-binding protein)
- BEM1 (phosphatidylinositol-3-phosphate-binding protein)
- RVS161 (amphiphysin-like protein)
- ARP2 (actin-related protein 2)
- WAL1 (actin-binding protein)
- KIN2 (serine/threonine protein kinase)
- CPAR2_206890 (uncharacterized protein)
- RAS1 (Ras family GTPase)
- STE3 (Ste3p)
- ARC15 (Arc15p)
- HOF1 (formin-binding protein)
- SEC2 (guanine nucleotide exchange factor)
- LRG1 (Lrg1p)
- XOG1 (glucan 1,3-beta-glucosidase)

GO term: cell tip
The region at the end of the longest axis of a cylindrical or elongated cell.
Identifier: GO:0051286
Synonyms: cell end
Parent terms: is a cell pole
Child terms with annotated genes: plasma membrane of cell tip (4); growing cell tip (17); non-growing cell tip (3); mating projection tip (21); cell cortex of cell tip (28)
